Gene set: PMC11354507__F2
Species: Homo sapiens
Database: Harmonizome dataset PFOCR Pathway Figure Associations 2024
Description: Inflammation triggered by macrophage after SARS-CoV-2 infection (Pathway Figure Optical Character Recognition, )
Study: PMC11354507
Link: https://pfocr.wikipathways.org/figures/PMC11354507__F2.html
Set type: pathway
Association: protein-pathway associations extracted from figures in published literature
Measurement: association by literature curation

Genes (22):
ACE2, CGAS, IL6, IRF9, JAK1, JAK2, MAVS, MYD88, STAT1, STAT2, STAT3, TBK1, TLR1, TLR2, TLR5, TLR6, TLR7, TLR9, TMPRSS2, TRAF3, TRAF6, TYK2
